# positive regulation of ribosomal small subunit export from nucleus (GO:2000208)

Organism: Homo sapiens
Source: miEAA, GO Annotations indirect mature

microRNAs (6):
hsa-let-7b-5p, hsa-miR-100-5p, hsa-miR-101-3p, hsa-miR-10a-5p, hsa-miR-155-5p, hsa-miR-484
